Organism: Rattus norvegicus
Source: Gene Ontology annotations
Aspect: biological process
Evidence codes: IBA biological aspect of ancestor; IEA electronic annotation; IMP mutant phenotype; ISO sequence orthology; ISS sequence or structural similarity

Genes annotated directly (10):
- Srebf1 (sterol regulatory element binding transcription factor 1): acts upstream of or within, ISO
- Atf4 (activating transcription factor 4): involved in, ISS; IEA; ISO
- Stat3 (signal transducer and activator of transcription 3): acts upstream of or within, ISO
- Ap3b1 (adaptor related protein complex 3 subunit beta 1): acts upstream of or within negative effect, ISO
- Flna (filamin A): involved in, IMP PMID:20167606
- Med1 (mediator complex subunit 1): involved in, ISS; IEA; ISO
- Sp1 (Sp1 transcription factor): acts upstream of or within, ISO
- Foxe3 (forkhead box E3): involved in, ISS; IEA; ISO
- Polr2a (RNA polymerase II subunit A): involved in, IBA
- C5ar1 (complement C5a receptor 1): involved in, ISS; ISO

Genes annotated directly: involved in, IEA; ISO (14):
- Creb1 (cAMP responsive element binding protein 1)
- Ncbp1 (nuclear cap binding protein subunit 1)
- Ncoa1 (nuclear receptor coactivator 1)
- Nfkbiz (NFKB inhibitor zeta)
- Rara (retinoic acid receptor, alpha)
- Taf12 (TATA-box binding protein associated factor 12)
- Taf2 (TATA-box binding protein associated factor 2)
- Taf4 (TATA-box binding protein associated factor 4)
- Taf5 (TATA-box binding protein associated factor 5)
- Taf6 (TATA-box binding protein associated factor 6)
- Taf7 (TATA-box binding protein associated factor 7)
- Taf8 (TATA-box binding protein associated factor 8)
- Tfcp2 (transcription factor CP2)
- Zbtb1 (zinc finger and BTB domain containing 1)

Genes annotated directly: involved in, ISO (21):
Anxa2, Atf2, Enpp1, Hltf, Ncbp2, Nr1h3, Pparg, Rxra, S100a10, Taf1, Taf10, Taf11, Taf13, Taf3, Taf4b, Taf9, Tbp, Thra, Thrb, Vdr, Zic3

GO term: mRNA transcription by RNA polymerase II
The cellular synthesis of messenger RNA (mRNA) from a DNA template by RNA polymerase II, originating at an RNA polymerase II promoter.
Identifier: GO:0042789
Synonyms: mRNA transcription from Pol II promoter; mRNA transcription from RNA polymerase II promoter
Parent terms: is a transcription by RNA polymerase II; is a mRNA transcription
